# oviduct

Organism: Homo sapiens
Source: Harmonizome dataset GeneRIF Biological Term Annotations
Set type: biological term
Association: gene-biological term associations from literature-supported statements describing functions of genes
Measurement: association by literature curation

Either of a pair of slender ducts through which ova pass from the ovaries to the uterus in the female reproductive system of humans and higher mammals. (BRENDA Tissue and Enzyme Source Ontology, BTO_0000980)

Genes (14):
ADM BAX BCL2 C3 CFB CX3CL1 CX3CR1 DICER1 FLT1 HSPA5 HSPD1 KDR OVGP1 TLR3
